Organism: Rattus norvegicus
Source: Rat Genome Database disease ontology annotations
Evidence codes: ISO sequence orthology

Genes annotated directly (2):
- Bcl11b (BCL11 transcription factor B): ISO from ClinVar PMID:25741868
- Ptcra (pre T-cell antigen receptor alpha): ISO from ClinVar; ISO from OMIM

Disease: Immunodeficiency 126
A susceptibility to immunodeficiency conferred by homozygous or compound heterozygous mutation in the PTCRA gene on chromosome 6p21.
Identifier: DOID:9007961
Synonyms: IMD126; IMMUNODEFICIENCY 126, SUSCEPTIBILITY TO
Parent terms: is a primary immunodeficiency disease
